Organism: Mus musculus
Source: MSigDB 2026.2.Mm, GO molecular function

Members (42):
- Phf8 (PHD finger protein 8)
- Chd8 (chromodomain helicase DNA binding protein 8)
- Gm20815 (predicted gene, 20815)
- Rag2 (recombination activating gene 2)
- Zcwpw2 (zinc finger, CW type with PWWP domain 2)
- Gm28171 (predicted gene 28171)
- Gm21118 (predicted gene, 21118)
- Ing2 (inhibitor of growth family, member 2)
- Morc3 (microrchidia 3)
- Spin2c (spindlin family, member 2C)
- Ing3 (inhibitor of growth family, member 3)
- Spin2f (spindlin family, member 2F)
- Sgf29 (SAGA complex associated factor 29)
- Gm20914 (predicted gene, 20914)
- Spin2g (spindlin family, member 2G)
- Ing1 (inhibitor of growth family, member 1)
- Gm20821 (predicted gene, 20821)
- Phf19 (PHD finger protein 19)
- Gm21854 (predicted gene, 21854)
- Ssty1 (spermiogenesis specific transcript on the Y 1)
- Morc4 (microrchidia 4)
- Zcwpw1 (zinc finger, CW type with PWWP domain 1)
- Gm21310 (predicted gene, 21310)
- Chd1 (chromodomain helicase DNA binding protein 1)
- Kmt2e (lysine (K)-specific methyltransferase 2E)
- Gm21812 (predicted gene, 21812)
- Spin2d (spindlin family, member 2D)
- Gm20918 (predicted gene, 20918)
- Gm20830 (predicted gene, 20830)
- Spin4 (spindlin family, member 4)
- Gm20873 (predicted gene, 20873)
- Gm21719 (predicted gene, 21719)
- Cxxc1 (CXXC finger protein 1)
- Taf3 (TATA-box binding protein associated factor 3)
- Gm20825 (predicted gene, 20825)
- Ing4 (inhibitor of growth family, member 4)
- Ing5 (inhibitor of growth family, member 5)
- Spin2e (spindlin family, member 2E)
- Gm20834 (predicted gene, 20834)
- Pygo1 (pygopus 1)
- Phf2 (PHD finger protein 2)
- Spin1 (spindlin 1)

Gene set: GOMF_HISTONE_H3K4ME3_READER_ACTIVITY
histone H3K4me3 reader activity
Exact source: GO:0140002
